NRXN1
Homo sapiens, miEAA, miRTarBase mature

microRNAs (22):
hsa-miR-548bb-3p, hsa-miR-498-5p, hsa-miR-16-5p, hsa-miR-548z, hsa-miR-548h-3p, hsa-miR-548as-3p, hsa-miR-376b-5p, hsa-miR-196a-5p, hsa-miR-616-5p, hsa-miR-302a-5p, hsa-miR-376c-5p, hsa-miR-6818-5p, hsa-miR-1537-5p, hsa-miR-3691-5p, hsa-miR-8056, hsa-miR-548d-3p, hsa-miR-548ac, hsa-miR-6867-5p, hsa-miR-7114-5p, hsa-miR-4320, hsa-miR-574-5p, hsa-miR-4752
